Relations of Homo sapiens ITGA2B in MSigDB transcription factor motif sets, through Pathway Commons

ITGA2B has its expression controlled by GATA1 [PMID 7787779, 17311994, 18316480, 22777353]; SPI1.